Compound: IKK Inhibitor VII
Species: Homo sapiens
Database: DSigDB
Evidence: kinase inhibitor profiling, MRC panel

Targets (37):
- AURKA (aurora kinase A): 3.0% of control activity at 10.00uM
- CAMK1 (calcium/calmodulin dependent protein kinase I): 8.0% of control activity at 10.00uM
- CDK2 (cyclin dependent kinase 2): 12.0% of control activity at 1.00uM; 3.0% of control activity at 10.00uM
- CHEK1 (checkpoint kinase 1): 10.0% of control activity at 10.00uM
- CLK2 (CDC like kinase 2): 15.0% of control activity at 1.00uM; 3.0% of control activity at 10.00uM
- DAPK1 (death associated protein kinase 1): 6.0% of control activity at 1.00uM; 4.0% of control activity at 10.00uM
- DYRK2 (dual specificity tyrosine phosphorylation regulated kinase 2): 3.0% of control activity at 10.00uM
- DYRK3 (dual specificity tyrosine phosphorylation regulated kinase 3): 10.0% of control activity at 10.00uM
- EPHB1 (EPH receptor B1): 4.0% of control activity at 10.00uM
- EPHB2 (EPH receptor B2): 8.0% of control activity at 10.00uM
- EPHB3 (EPH receptor B3): 6.0% of control activity at 10.00uM
- EPHB4 (EPH receptor B4): 11.0% of control activity at 10.00uM
- FLT1 (fms related receptor tyrosine kinase 1): 15.0% of control activity at 1.00uM; 11.0% of control activity at 10.00uM
- GSK3B (glycogen synthase kinase 3 beta): 6.0% of control activity at 10.00uM
- HIPK1 (homeodomain interacting protein kinase 1): 8.0% of control activity at 10.00uM
- HIPK2 (homeodomain interacting protein kinase 2): 12.0% of control activity at 1.00uM; 8.0% of control activity at 10.00uM
- HIPK3 (homeodomain interacting protein kinase 3): 11.0% of control activity at 10.00uM
- IGF1R (insulin like growth factor 1 receptor): 3.0% of control activity at 10.00uM
- IKBKB (inhibitor of nuclear factor kappa B kinase subunit beta): 6.0% of control activity at 1.00uM; 3.0% of control activity at 10.00uM
- IKBKE (inhibitor of nuclear factor kappa B kinase subunit epsilon): 15.0% of control activity at 1.00uM; 6.0% of control activity at 10.00uM
- INSR (insulin receptor): 3.0% of control activity at 10.00uM
- JAK2 (Janus kinase 2): 2.0% of control activity at 1.00uM; 1.0% of control activity at 10.00uM
- LCK (LCK proto-oncogene, Src family tyrosine kinase): 3.0% of control activity at 10.00uM
- MAP3K11 (mitogen-activated protein kinase kinase kinase 11): 7.0% of control activity at 1.00uM; 5.0% of control activity at 10.00uM
- MAP3K7 (mitogen-activated protein kinase kinase kinase 7): 13.0% of control activity at 1.00uM; 2.0% of control activity at 10.00uM
- MAP4K2 (mitogen-activated protein kinase kinase kinase kinase 2): 12.0% of control activity at 10.00uM
- MAPK15 (mitogen-activated protein kinase 15): 6.0% of control activity at 1.00uM; 1.0% of control activity at 10.00uM
- MAPK8 (mitogen-activated protein kinase 8): 14.0% of control activity at 10.00uM
- MINK1 (misshapen like kinase 1): 10.0% of control activity at 10.00uM
- NTRK1 (neurotrophic receptor tyrosine kinase 1): 14.0% of control activity at 10.00uM
- PHKA2 (phosphorylase kinase regulatory subunit alpha 2): 14.0% of control activity at 10.00uM
- PKN2 (protein kinase N2): 6.0% of control activity at 10.00uM
- RIPK2 (receptor interacting serine/threonine kinase 2): 9.0% of control activity at 10.00uM
- ROCK2 (Rho associated coiled-coil containing protein kinase 2): 5.0% of control activity at 10.00uM
- SGK1 (serum/glucocorticoid regulated kinase 1): 4.0% of control activity at 10.00uM
- SRC (SRC proto-oncogene, non-receptor tyrosine kinase): 14.0% of control activity at 10.00uM
- SYK (spleen associated tyrosine kinase): 11.0% of control activity at 10.00uM
